Organism: Caenorhabditis elegans
Source: WormEnrichr library GO Cellular Component 2018
Set type: genes annotated to a Gene Ontology cellular component

Genes (13):
spe-9, msd-3, gsp-3, spe-41, msd-1, ced-1, piki-1, dyn-1, gsp-4, epn-1, fer-1, msd-2, msd-4

Gene set: pseudopodium (GO:0031143)
